establishment of protein localization
Schizosaccharomyces pombe, Gene Ontology annotations

The directed movement of a protein to a specific location.

Identifier: GO:0045184
Synonyms: establishment of protein localisation; protein positioning; protein recruitment
Parent terms: is a establishment of localization
Child terms with annotated genes: protein targeting (61); protein transport (255); establishment of protein localization to extracellular region (4); establishment of protein localization to organelle (180); establishment of protein localization to membrane (93)
Aspect: biological process
Further genes annotated only to more specific terms: 303
Evidence codes: IEA electronic annotation

Genes annotated directly (2):
- sec61 (translocon alpha subunit Sec61): involved in, IEA
- sec6102 (translocon subunit Sec61-like protein): involved in, IEA
